Organism: Mus musculus (genes given as human orthologs)
Source: Harmonizome dataset MPO Gene-Phenotype Associations
Set type: phenotype
Association: gene-phenotype associations from phenotyping studies of knockout mice
Measurement: association by various assays depending on phenotype

Genes (83):
ADAMTS4, AKT3, AMPH, AP3M2, ARX, AVPR1B, BHLHE40, BSN, CACNA2D2, CDK5R1, CHRNA4, CIT, CLN3, CNR1, CNTN2, DRD2, EFHC1, FAIM2, FGF14, FGF7, FZD9, GABRA1, GABRG2, GAL, GDI1,
GFAP, GLRA1, GLRA3, GRIK2, GRIK5, GRM5, GRM7, HCN2, HCRTR1, HTR1A, HTR2C, HTR4, HTR7, IMPA1, KCNA1, KCNA2, KCNC2, KCNH3, KCNJ6, KCNK2, KCNQ2, KLK8, LGI1, LHX6, MC2R,
MECP2, MT3, NEUROD2, NOS2, NPY, NPY2R, NR4A3, NRP2, OPRD1, PCMT1, PDE8A, PDYN, PLAUR, PLCB1, PLCL1, PRICKLE2, PTGS2, PTPRO, RYR2, SCN1A, SCN2B, SERPINE2, SLC10A4, SLC12A5, SLC12A6,
SLC18A3, SLC1A2, SLC1A3, SLC4A3, SLC9A6, STAM, SYNGAP1, SZT2

Gene set: increased susceptibility to induction of seizure by inducing agent
lower threshold to induction of seizure activity response by an agent that normally can induce uncontrolled electrical activity in the brain, producing a physical convulsion and/or minor change in physical behavior (Mammalian Phenotype Ontology, MP_0012349)
Link: http://www.informatics.jax.org/searches/Phat.cgi?id=MP:0012349
